Organism: Xenopus tropicalis
Source: Gene Ontology annotations
Aspect: biological process
Evidence codes: IBA biological aspect of ancestor

Genes annotated directly (1):
- efhb (EF-hand domain family member B): involved in, IBA

Further genes annotated to more specific terms (2):
- c7h10orf71 (chromosome 7 C10orf71 homolog)
- chp1 (calcineurin-like EF-hand protein 1)

GO term: regulation of calcineurin-NFAT signaling cascade
Any process that modulates the frequency, rate or extent of the calcineurin-NFAT signaling cascade.
Identifier: GO:0070884
Synonyms: regulation of calcineurin-NFAT signalling cascade
Parent terms: is a regulation of calcineurin-mediated signaling
Regulates: regulates calcineurin-NFAT signaling cascade
Child terms with annotated genes: negative regulation of calcineurin-NFAT signaling cascade (1); positive regulation of calcineurin-NFAT signaling cascade (1)
